Organism: Homo sapiens
Source: miEAA, GO Annotations indirect mature

microRNAs (322):
hsa-miR-1-3p, hsa-miR-106a-3p, hsa-miR-106b-5p, hsa-miR-10a-5p, hsa-miR-10b-5p, hsa-miR-1224-3p, hsa-miR-1228-3p, hsa-miR-1228-5p, hsa-miR-1234-3p, hsa-miR-1237-5p, hsa-miR-1247-3p, hsa-miR-1248, hsa-miR-125a-3p, hsa-miR-1275, hsa-miR-128-3p, hsa-miR-1286, hsa-miR-1289, hsa-miR-129-5p, hsa-miR-1304-3p, hsa-miR-1305, hsa-miR-135a-5p, hsa-miR-135b-5p, hsa-miR-148a-5p, hsa-miR-148b-3p, hsa-miR-150-5p,
hsa-miR-15a-5p, hsa-miR-15b-5p, hsa-miR-16-5p, hsa-miR-17-5p, hsa-miR-181d-3p, hsa-miR-1827, hsa-miR-185-5p, hsa-miR-18a-3p, hsa-miR-1908-5p, hsa-miR-1910-3p, hsa-miR-1915-3p, hsa-miR-194-3p, hsa-miR-195-5p, hsa-miR-197-3p, hsa-miR-199a-3p, hsa-miR-199a-5p, hsa-miR-19a-3p, hsa-miR-204-5p, hsa-miR-20a-5p, hsa-miR-20b-5p, hsa-miR-21-5p, hsa-miR-211-5p, hsa-miR-214-5p, hsa-miR-216a-5p, hsa-miR-216b-5p,
hsa-miR-219a-5p, hsa-miR-219b-3p, hsa-miR-223-3p, hsa-miR-2355-3p, hsa-miR-24-3p, hsa-miR-2467-3p, hsa-miR-25-5p, hsa-miR-26a-5p, hsa-miR-26b-5p, hsa-miR-27a-3p, hsa-miR-27b-3p, hsa-miR-2861, hsa-miR-2909, hsa-miR-302a-3p, hsa-miR-302f, hsa-miR-31-5p, hsa-miR-3116, hsa-miR-3121-5p, hsa-miR-3123, hsa-miR-3135b, hsa-miR-3152-3p, hsa-miR-3152-5p, hsa-miR-3158-5p, hsa-miR-3175, hsa-miR-3176,
hsa-miR-3179, hsa-miR-3184-3p, hsa-miR-3187-3p, hsa-miR-3190-5p, hsa-miR-3191-5p, hsa-miR-3198, hsa-miR-3202, hsa-miR-324-5p, hsa-miR-326, hsa-miR-330-5p, hsa-miR-335-5p, hsa-miR-339-5p, hsa-miR-33a-3p, hsa-miR-33a-5p, hsa-miR-33b-3p, hsa-miR-33b-5p, hsa-miR-342-3p, hsa-miR-34a-3p, hsa-miR-34b-3p, hsa-miR-3610, hsa-miR-3612, hsa-miR-3613-3p, hsa-miR-3614-5p, hsa-miR-3659, hsa-miR-3663-3p,
hsa-miR-3663-5p, hsa-miR-3664-3p, hsa-miR-3672, hsa-miR-3678-3p, hsa-miR-371a-5p, hsa-miR-371b-5p, hsa-miR-372-5p, hsa-miR-373-5p, hsa-miR-377-5p, hsa-miR-378a-5p, hsa-miR-3909, hsa-miR-3919, hsa-miR-3922-3p, hsa-miR-3925-3p, hsa-miR-3926, hsa-miR-3929, hsa-miR-3934-5p, hsa-miR-411-5p, hsa-miR-424-5p, hsa-miR-425-5p, hsa-miR-4252, hsa-miR-4254, hsa-miR-4259, hsa-miR-4267, hsa-miR-4271,
hsa-miR-4278, hsa-miR-4284, hsa-miR-4287, hsa-miR-4294, hsa-miR-4300, hsa-miR-4309, hsa-miR-431-5p, hsa-miR-4330, hsa-miR-4421, hsa-miR-4432, hsa-miR-4433a-3p, hsa-miR-4435, hsa-miR-4436b-5p, hsa-miR-4443, hsa-miR-4446-5p, hsa-miR-4455, hsa-miR-4478, hsa-miR-4486, hsa-miR-4487, hsa-miR-4488, hsa-miR-4495, hsa-miR-4505, hsa-miR-450b-5p, hsa-miR-451b, hsa-miR-4524a-3p,
hsa-miR-4524b-3p, hsa-miR-455-3p, hsa-miR-4633-3p, hsa-miR-4635, hsa-miR-4640-5p, hsa-miR-4649-3p, hsa-miR-4649-5p, hsa-miR-4661-3p, hsa-miR-4665-5p, hsa-miR-4684-5p, hsa-miR-4685-3p, hsa-miR-4688, hsa-miR-4695-5p, hsa-miR-4696, hsa-miR-4697-5p, hsa-miR-4699-5p, hsa-miR-4701-5p, hsa-miR-4704-3p, hsa-miR-4706, hsa-miR-4709-3p, hsa-miR-4722-5p, hsa-miR-4726-5p, hsa-miR-4731-5p, hsa-miR-4740-3p, hsa-miR-4747-5p,
hsa-miR-4749-5p, hsa-miR-4755-5p, hsa-miR-4768-3p, hsa-miR-4780, hsa-miR-4781-5p, hsa-miR-4782-3p, hsa-miR-4786-5p, hsa-miR-4793-3p, hsa-miR-485-5p, hsa-miR-497-5p, hsa-miR-5000-5p, hsa-miR-5006-3p, hsa-miR-501-5p, hsa-miR-508-5p, hsa-miR-5088-3p, hsa-miR-5091, hsa-miR-510-5p, hsa-miR-512-5p, hsa-miR-518c-5p, hsa-miR-5196-5p, hsa-miR-5197-3p, hsa-miR-519d-3p, hsa-miR-520a-5p, hsa-miR-525-5p, hsa-miR-548a-3p,
hsa-miR-548ar-3p, hsa-miR-548az-3p, hsa-miR-548c-3p, hsa-miR-548e-3p, hsa-miR-548f-3p, hsa-miR-548s, hsa-miR-5571-5p, hsa-miR-558, hsa-miR-5583-3p, hsa-miR-5586-3p, hsa-miR-5589-3p, hsa-miR-5591-5p, hsa-miR-564, hsa-miR-5690, hsa-miR-5692a, hsa-miR-5694, hsa-miR-5699-3p, hsa-miR-571, hsa-miR-5739, hsa-miR-5787, hsa-miR-588, hsa-miR-589-3p, hsa-miR-593-3p, hsa-miR-6085, hsa-miR-6086,
hsa-miR-613, hsa-miR-6131, hsa-miR-615-3p, hsa-miR-616-5p, hsa-miR-623, hsa-miR-627-3p, hsa-miR-640, hsa-miR-6499-3p, hsa-miR-650, hsa-miR-6500-3p, hsa-miR-6500-5p, hsa-miR-6508-3p, hsa-miR-6509-3p, hsa-miR-6511a-5p, hsa-miR-6512-3p, hsa-miR-6514-3p, hsa-miR-6516-5p, hsa-miR-658, hsa-miR-661, hsa-miR-665, hsa-miR-6720-5p, hsa-miR-6722-5p, hsa-miR-6726-5p, hsa-miR-6729-3p, hsa-miR-6729-5p,
hsa-miR-6731-5p, hsa-miR-6732-3p, hsa-miR-6734-3p, hsa-miR-6743-5p, hsa-miR-6749-3p, hsa-miR-6751-5p, hsa-miR-676-3p, hsa-miR-6764-3p, hsa-miR-6764-5p, hsa-miR-6766-3p, hsa-miR-6777-3p, hsa-miR-6777-5p, hsa-miR-6778-3p, hsa-miR-6780b-3p, hsa-miR-6789-5p, hsa-miR-6790-3p, hsa-miR-6803-5p, hsa-miR-6808-5p, hsa-miR-6811-3p, hsa-miR-6813-5p, hsa-miR-6817-3p, hsa-miR-6818-3p, hsa-miR-6821-3p, hsa-miR-6823-5p, hsa-miR-6824-3p,
hsa-miR-6824-5p, hsa-miR-6832-3p, hsa-miR-6832-5p, hsa-miR-6836-3p, hsa-miR-6838-5p, hsa-miR-6840-3p, hsa-miR-6843-3p, hsa-miR-6846-5p, hsa-miR-6848-3p, hsa-miR-6848-5p, hsa-miR-6849-3p, hsa-miR-6852-3p, hsa-miR-6864-3p, hsa-miR-6869-5p, hsa-miR-6873-3p, hsa-miR-6874-5p, hsa-miR-6884-5p, hsa-miR-6889-5p, hsa-miR-6890-3p, hsa-miR-6893-5p, hsa-miR-6895-3p, hsa-miR-7107-5p, hsa-miR-7109-5p, hsa-miR-7110-3p, hsa-miR-7113-5p,
hsa-miR-7160-5p, hsa-miR-764, hsa-miR-766-3p, hsa-miR-769-5p, hsa-miR-7703, hsa-miR-7855-5p, hsa-miR-7977, hsa-miR-8064, hsa-miR-8085, hsa-miR-873-5p, hsa-miR-874-5p, hsa-miR-877-3p, hsa-miR-890, hsa-miR-891a-3p, hsa-miR-920, hsa-miR-922, hsa-miR-924, hsa-miR-92a-3p, hsa-miR-93-5p, hsa-miR-939-3p, hsa-miR-940, hsa-miR-96-5p

microRNA set: reverse cholesterol transport (GO:0043691)
